Hnf4a (hepatic nuclear factor 4, alpha) (part 2 of 3)
Mus musculus, TFLink, small- and large-scale evidence

Targets, continued:
Gm10719, Gm10720, Gm10722, Gm10762, Gm10778, Gm10840, Gm10941, Gm10961, Gm11034, Gm11168, Gm11172, Gm11175, Gm11992, Gm12185, Gm17364, Gm17387, Gm17535, Gm17604, Gm20390, Gm20431, Gm20441, Gm20458, Gm20503, Gm20517, Gm20521,
Gm20538, Gm20547, Gm20695, Gm20696, Gm20715, Gm21738, Gm21969, Gm21974, Gm21981, Gm21985, Gm21992, Gm26920, Gm26938, Gm27021, Gm27029, Gm28038, Gm28041, Gm28043, Gm28044, Gm28047, Gm28539, Gm28557, Gm28778, Gm29394, Gm29427,
Gm29609, Gm2a, Gm37240, Gm38303, Gm42688, Gm42791, Gm42878, Gm42957, Gm43302, Gm43552, Gm43738, Gm44503, Gm49342, Gm49486, Gm49948, Gm5089, Gm5113, Gm5134, Gm5148, Gm527, Gm5431, Gm5444, Gm5447, Gm5475, Gm5617,
Gm5627, Gm6658, Gm7008, Gm8108, Gm826, Gm973, Gm9776, Gm9903, Gm9936, Gm9945, Gm9949, Gm9955, Gm9958, Gm9978, Gmcl1, Gmeb1, Gmeb2, Gmfb, Gmfg, Gmip, Gmnn, Gmppa, Gmppb, Gmpr, Gmpr2,
Gna11, Gna12, Gna14, Gnai2, Gnaq, Gnb1, Gnb2, Gne, Gng10, Gng12, Gng5, Gngt2, Gnl1, Gnl2, Gnl3, Gnmt, Gnpat, Gnpda1, Gnpnat1, Gnptab, Gns, Golga2, Golga3, Golga4, Golga5,
Golga7, Golgb1, Golim4, Golm1, Golph3, Golph3l, Golt1a, Golt1b, Gorab, Gorasp2, Gosr1, Gosr2, Got1, Got2, Gp6, Gpa33, Gpaa1, Gpalpp1, Gpank1, Gpat3, Gpatch1, Gpatch11, Gpatch2, Gpatch2l, Gpatch3,
Gpatch4, Gpatch8, Gpbp1, Gpbp1l1, Gpc4, Gpc5, Gpcpd1, Gpd1, Gpd1l, Gpd2, Gper1, Gphr, Gpi1, Gpld1, Gpn2, Gpn3, Gpr107, Gpr119, Gpr137, Gpr137c, Gpr146, Gpr152, Gpr155, Gpr157, Gpr15lg,
Gpr160, Gpr19, Gpr35, Gprc5a, Gprc5c, Gprc6a, Gprin3, Gpsm1, Gpsm2, Gpt, Gpt2, Gpx1, Gpx3, Gpx4, Gramd1a, Gramd1b, Gramd2a, Gramd2b, Gramd4, Grap, Grb10, Grb14, Grb2, Grb7, Grcc10,
Grep1, Grhl1, Grhl2, Gria3, Grin3b, Grip2, Gripap1, Grk2, Grk3, Grk4, Grk5, Grk6, Grm8, Grn, Grpel2, Grsf1, Grtp1, Gsap, Gsdmc4, Gsdmd, Gsdme, Gse1, Gsk3a, Gsk3b, Gsn,
Gspt1, Gsr, Gss, Gsta1, Gsta2, Gsta3, Gsta4, Gstcd, Gstk1, Gstm1, Gstm3, Gstm4, Gstm6, Gstm7, Gsto1, Gsto2, Gstp1, Gstp2, Gstp3, Gstt1, Gstt3, Gstz1, Gtf2a1, Gtf2b, Gtf2e1,
Gtf2e2, Gtf2f1, Gtf2f2, Gtf2h1, Gtf2h2, Gtf2h3, Gtf2h4, Gtf2h5, Gtf2i, Gtf2ird1, Gtf3a, Gtf3c1, Gtf3c2, Gtf3c3, Gtf3c4, Gtf3c5, Gtf3c6, Gtpbp10, Gtpbp2, Gtpbp4, Gtpbp8, Guca2a, Guca2b, Gucd1, Gucy1a1,
Gucy2c, Guf1, Guk1, Gulo, Gxylt1, Gypa, Gys2, Gzf1, H13, H1f2, H1f4, H2-K1, H2-Q1, H2-Q10, H2-Q2, H2-Q4, H2-Q6, H2-Q7, H2-T13, H2-T22, H2-T23, H2-T24, H2-T25, H2-T27, H2-T3,
H2-T5, H2ac11, H2ac13, H2ac18, H2ac20, H2ac22, H2ac23, H2ac4, H2ac6, H2ac7, H2ac8, H2aj, H2ax, H2az1, H2az2, H2bc12, H2bc18, H2bc21, H2bc3, H2bc4, H2bc9, H3-3a, H3c1, H3c2, H4c1,
H6pd, Haao, Habp2, Habp4, Hacd2, Hacd3, Hace1, Hacl1, Hacl2, Hadh, Hadha, Hadhb, Hagh, Hal, Hao1, Hao2, Harbi1, Has2, Haspin, Haus3, Haus4, Haus6, Haus7, Haus8, Hax1,
Hba-x, Hbegf, Hbp1, Hbs1l, Hcar2, Hccs, Hcfc2, Hdac1, Hdac10, Hdac11, Hdac4, Hdac5, Hdac8, Hddc2, Hdgf, Hdgfl2, Hdhd2, Hdhd3, Hdlbp, Heatr1, Heatr3, Heatr5a, Heatr5b, Heatr6, Hebp1,
Hebp2, Heca, Hectd1, Hectd2, Hectd3, Heg1, Hells, Helq, Helz, Hemk1, Hepacam2, Heph, Herc1, Herc2, Herc3, Herc4, Herpud1, Herpud2, Hes1, Hes2, Hes6, Hexb, Hexim2, Hey2, Heyl,
Hfe, Hgd, Hgfac, Hgsnat, Hhex, Hibadh, Hibch, Hic2, Hid1, Hif1a, Hif1an, Hif3a, Higd1a, Hikeshi, Hilpda, Hinfp, Hint2, Hint3, Hipk1, Hipk2, Hipk3, Hipk4, Hira, Hirip3, Hist1h2ap,
Hivep1, Hivep2, Hivep3, Hjurp, Hjv, Hk2, Hlcs, Hlf, Hlx, Hmbs, Hmces, Hmcn1, Hmcn2, Hmg20a, Hmg20b, Hmga1, Hmga2, Hmgb1, Hmgb2, Hmgb3, Hmgcl, Hmgcr, Hmgcs1, Hmgn1, Hmgn2,
Hmgn5, Hmgxb3, Hmgxb4, Hmmr, Hnf1a, Hnf1b, Hnf4a, Hnmt, Hnrnpa0, Hnrnpa1, Hnrnpa2b1, Hnrnpa3, Hnrnpc, Hnrnpd, Hnrnpdl, Hnrnpf, Hnrnph1, Hnrnph3, Hnrnpk, Hnrnpl, Hnrnpm, Hnrnpr, Hnrnpu, Hoga1, Homer1,
Homer2, Homez, Hook1, Hook2, Hook3, Hopx, Hoxa10, Hoxa7, Hoxa9, Hoxb7, Hoxd3, Hp, Hp1bp3, Hpcal1, Hpd, Hpdl, Hpf1, Hpgd, Hpgds, Hpn, Hprt1, Hps3, Hps4, Hps5, Hps6,
Hpse, Hpx, Hras, Hrg, Hrh1, Hrh3, Hrob, Hs3st1, Hs3st3b1, Hs3st6, Hs6st1, Hscb, Hsd11b1, Hsd11b2, Hsd17b10, Hsd17b11, Hsd17b12, Hsd17b13, Hsd17b14, Hsd17b2, Hsd17b4, Hsd17b7, Hsd17b8, Hsd3b1, Hsd3b3,
Hsd3b7, Hsf1, Hsf2, Hsf4, Hsh2d, Hsp90aa1, Hsp90ab1, Hsp90b1, Hspa13, Hspa14, Hspa4l, Hspa5, Hspa8, Hspa9, Hspb1, Hspbap1, Hspbp1, Hspd1, Hspe1, Htatsf1, Htra1, Htra2, Htra3, Htra4, Hunk,
Hus1, Hyal1, Hyal2, Hycc1, Hycc2, Hydin, Hyi, Hyou1, Iba57, Ibtk, Ica1, Icam1, Ice1, Ice2, Icmt, Id1, Id2, Id3, Idh1, Idh2, Idh3b, Idi1, Idnk, Ido2, Idua,
Ier2, Ier3ip1, Ier5, Iffo1, Iffo2, Ifi27, Ifi27l2b, Ifi30, Ifi35, Ifi47, Ifih1, Ifit1bl1, Ifit3, Ifit3b, Ifitm10, Ifitm2, Ifitm3, Ifitm7, Ifnar1, Ifnar2, Ifngr1, Ifngr2, Ifnl2, Ifnl3, Ifnlr1,
Ifrd1, Ifrd2, Ift122, Ift140, Ift172, Ift20, Ift22, Ift27, Ift38, Ift46, Ift52, Ift54, Ift57, Ift74, Ift81, Ift88, Iftap, Igbp1, Igf1, Igf2, Igf2bp1, Igf2bp2, Igf2r, Igfals, Igfbp1,
Igfbp2, Igfbp4, Igfn1, Ighmbp2, Igkc, Igkv6-25, Igsf23, Igsf3, Igsf5, Igsf8, Igsf9, Igtp, Ihh, Iigp1c, Ik, Ikbip, Ikbkb, Ikbke, Ikbkg, Ikzf5, Il11ra1, Il13ra1, Il15, Il15ra, Il17c,
Il17rb, Il17rc, Il17rd, Il1rap, Il1rn, Il20rb, Il22ra1, Il23a, Il3ra, Il4ra, Il6ra, Il6st, Il7, Ildr1, Ildr2, Ilf2, Ilf3, Ilk, Ilkap, Ilrun, Immp1l, Immp2l, Immt, Imp3, Impa1,
Impa2, Impdh2, Inafm1, Inava, Inca1, Incenp, Inf2, Ing2, Ing4, Inhba, Inhbc, Inhbe, Inhca, Inip, Inmt, Ino80, Ino80b, Ino80c, Ino80d, Ino80e, Inpp4a, Inpp4b, Inpp5a, Inpp5e, Inpp5f,
Inpp5k, Insc, Insig1, Insig2, Insl6, Insr, Insrr, Ints1, Ints10, Ints11, Ints12, Ints13, Ints14, Ints2, Ints4, Ints5, Ints6, Ints7, Ints8, Ints9, Invs, Ip6k1, Ip6k2, Ipmk, Ipo11,
Ipo4, Ipo5, Ipo7, Ipo9, Ipp, Ippk, Iqank1, Iqcc, Iqce, Iqcg, Iqch, Iqck, Iqgap1, Iqgap2, Iqgap3, Iqsec1, Irag2, Irak1bp1, Irak2, Irak4, Ireb2, Irf1, Irf2, Irf2bp1, Irf2bp2,
Irf2bpl, Irf3, Irf4, Irf5, Irf6, Irf7, Irf8, Irf9, Irgm1, Irgm2, Irgq, Irs2, Irs3, Isca1, Isca2, Iscu, Isg20, Isg20l2, Islr2, Ism2, Isoc2a, Isoc2b, Ist1, Isx, Isy1,
Itch, Itfg1, Itga1, Itga2, Itga2b, Itga3, Itga6, Itga9, Itgad, Itgal, Itgav, Itgb1bp1, Itgb3bp, Itgb4, Itgb5, Itih2, Itih3, Itih4, Itih5, Itln1, Itm2b, Itpa, Itpk1, Itpka, Itpr1,
Itpr2, Itprip, Itpripl1, Itpripl2, Itsn1, Ivns1abp, Iws1, Iyd, Izumo4, Jade1, Jade2, Jade3, Jagn1, Jak1, Jak2, Jak3, Jakmip1, Jarid2, Jazf1, Jdp2, Jkamp, Jmjd1c, Jmjd4, Jmjd6, Jmjd8,
Jmy, Josd2, Jph1, Jpt1, Jpt2, Jtb, Jun, Junb, Jup, Kalrn, Kank1, Kank2, Kansl1, Kansl2, Kansl3, Kat14, Kat2a, Kat2b, Kat5, Kat6a, Kat6b, Kat7, Katna1, Katnal1, Katnal2,
Katnb1, Katnbl1, Katnip, Kazald1, Kbtbd11, Kbtbd12, Kbtbd2, Kbtbd3, Kbtbd4, Kbtbd7, Kcmf1, Kcnc2, Kcng1, Kcnh1, Kcnj13, Kcnj14, Kcnj2, Kcnj8, Kcnk13, Kcnmb3, Kcnn1, Kcnn2, Kcp, Kctd10, Kctd11,
Kctd13, Kctd15, Kctd17, Kctd2, Kctd20, Kctd21, Kctd3, Kctd5, Kctd6, Kctd7, Kctd9, Kdelr1, Kdelr2, Kdf1, Kdg4, Kdm1a, Kdm1b, Kdm2b, Kdm3a, Kdm3b, Kdm4a, Kdm4b, Kdm4c, Kdm4d, Kdm5b,
Kdm5c, Kdm5d, Kdm6a, Kdm6b, Kdm8, Kdsr, Keap1, Keg1, Khdc4, Khdrbs1, Khdrbs3, Khk, Khnyn, Kiaa0100, Kiaa0895, Kiaa1522, Kif11, Kif13a, Kif14, Kif15, Kif16b, Kif19a, Kif1b, Kif1c, Kif20a,
Kif21a, Kif23, Kif26b, Kif2a, Kif2c, Kif3a, Kif5b, Kif9, Kifap3, Kifc1, Kifc2, Kifc5b, Kin, Kiss1, Kitl, Kiz, Klc1, Klc2, Klc4, Klf10, Klf11, Klf13, Klf15, Klf2, Klf3,
Klf4, Klf5, Klf7, Klf9, Klhdc10, Klhdc3, Klhdc4, Klhdc7a, Klhdc8a, Klhdc8b, Klhl11, Klhl12, Klhl17, Klhl18, Klhl20, Klhl21, Klhl22, Klhl23, Klhl24, Klhl25, Klhl28, Klhl35, Klhl36, Klhl8, Klhl9,
Klk1b11, Klk1b4, Klkb1, Klrb1c, Kmo, Kmt2a, Kmt2b, Kmt5a, Kmt5b, Kmt5c, Kng1, Kng2, Knl1, Knop1, Knstrn, Kntc1, Kpna2, Kpna3, Kpna4, Kpna6, Kpna7, Kpnb1, Kptn, Krabd3, Kras,
Krcc1, Kremen1, Kri1, Krit1, Krr1, Krt14, Krt18, Krt19, Krt20, Krt23, Krt36, Krt4, Krt7, Krt8, Krtap16-1, Krtap2-22, Krtap20-2, Krtap3-1, Krtap6-6, Krtcap2, Krtcap3, Kti12, Ktn1, Kxd1, Kyat1,
Kyat3, Kynu, L1cam, L2hgdh, L3hypdh, L3mbtl3, Lacc1, Lactb2, Lad1, Lama3, Lamb2, Lamb3, Lamc1, Lamc3, Lamp1, Lamp2, Lamtor1, Lamtor2, Lamtor3, Lamtor4, Lamtor5, Lancl2, Lap3, Laptm4b, Large1,
Large2, Larp1, Larp1b, Larp4, Larp7, Lars1, Lars2, Las1l, Lasp1, Lats2, Lbp, Lca5l, Lcat, Lce1m, Lclat1, Lcmt1, Lcn2, Lcor, Lcorl, Lcp1, Lctl, Ldah, Ldb1, Ldb3, Ldha,
Ldhb, Ldhd, Ldlr, Ldlrad3, Ldlrap1, Leap2, Lect2, Lefty1, Lekr1, Lemd3, Leng8, Leng9, Leo1, Leprot, Letm2, Letmd1, Lgals1, Lgals12, Lgals2, Lgals3bp, Lgals4, Lgals8, Lgals9, Lgalsl, Lgi3,
Lgi4, Lgmn, Lgr4, Lhfpl3, Lhfpl7, Lhpp, Lhx1, Lhx2, Lhx3, Lias, Liat1, Lif, Lifr, Lig1, Lig4, Lima1, Limd1, Limd2, Limk1, Limk2, Lims1, Lims2, Lin28b, Lin37, Lin52,
Lin54, Lins1, Lipc, Lipe, Liph, Lipn, Lipt1, Lipt2, Litaf, Llgl1, Llgl2, Llph, Lman1, Lman2, Lmbr1, Lmbr1l, Lmbrd1, Lmf1, Lmf2, Lmln, Lmna, Lmnb1, Lmnb2, Lmntd1, Lmo2,
Lmo4, Lmo7, Lmtk2, Lmtk3, Lnpep, Lnx1, Lnx2, Lonp1, Lonp2, Lonrf1, Lonrf3, Lpar1, Lpar3, Lpar5, Lpcat3, Lpcat4, Lpgat1, Lpin2, Lpin3, Lpp, Lrat, Lratd1, Lrba, Lrch3, Lrch4,
Lrfn2, Lrg1, Lrguk, Lrif1, Lrig1, Lrig2, Lrig3, Lrmda, Lrp1, Lrp10, Lrp11, Lrp12, Lrp2bp, Lrp3, Lrp4, Lrp5, Lrp6, Lrpap1, Lrpprc, Lrr1, Lrrc1, Lrrc14, Lrrc15, Lrrc19, Lrrc24,
Lrrc27, Lrrc3, Lrrc31, Lrrc39, Lrrc3c, Lrrc4, Lrrc40, Lrrc42, Lrrc46, Lrrc47, Lrrc49, Lrrc51, Lrrc56, Lrrc58, Lrrc59, Lrrc61, Lrrc63, Lrrc66, Lrrc71, Lrrc73, Lrrc75a, Lrrc75b, Lrrc8a, Lrrc8b, Lrrc8d,
Lrrcc1, Lrrfip1, Lrrfip2, Lrriq3, Lrrk1, Lrtm1, Lrwd1, Lsg1, Lsm1, Lsm11, Lsm12, Lsm14a, Lsm14b, Lsm3, Lsm4, Lsm5, Lsm6, Lsm7, Lsm8, Lsr, Lss, Lta4h, Ltbp2, Ltbp4, Ltbr,
Ltn1, LTO1, Ltv1, Luc7l, Luc7l2, Lurap1l, Luzp1, Lxn, Ly6g2, Ly6g6c, Ly75, Lyn, Lypd8, Lypd8l, Lypla1, Lyrm1, Lyrm4, Lyrm7, Lyrm9, Lyset, Lysmd1, Lysmd3, Lysmd4, Lyst, Lyz1,
Lyzl4, Lzic, Lztr1, Lzts1, Lzts2, Lzts3, M6pr, Mab21l3, Mab21l4, Macf1, Macir, Macrod2, Macroh2a1, Macroh2a2, Mad1l1, Mad2l1, Mad2l2, Madd, Maea, Maf, Maf1, Mafb, Maff, Mafg, Mafk,
Mageb3, Maged2, Magee1, Magi1, Magi2, Magi3, Magix, Magoh, Magohb, Magt1, Maip1, Mak, Mak16, Mal, Mal2, Malrd1, Malsu1, Mamdc4, Maml1, Maml3, Mamstr, Man1a, Man1a2, Man1b1, Man1c1,
Man2a1, Man2a2, Man2b2, Man2c1, Manba, Manbal, Manea, Manf, Mansc4, Maoa, Maob, Map2k2, Map2k3, Map2k4, Map2k5, Map2k6, Map2k7, Map3k1, Map3k10, Map3k11, Map3k12, Map3k14, Map3k2, Map3k20, Map3k21,
Map3k3, Map3k4, Map3k5, Map3k6, Map3k8, Map4, Map4k1, Map4k2, Map4k3, Map4k4, Map4k5, Map7, Map7d1, Map9, Mapda, Mapk1, Mapk14, Mapk15, Mapk1ip1, Mapk1ip1l, Mapk3, Mapk6, Mapk7, Mapk8, Mapk8ip2,
Mapk8ip3, Mapk9, Mapkap1, Mapkapk2, Mapkapk3, Mapkapk5, Mapkbp1, Mapre1, Mapre2, Mapt, Marchf3, Marchf5, Marchf7, Marchf8, Marcks, Marf1, Mark2, Mark3, Mars1, Marveld1, Marveld2, Marveld3, Maskbp3, Masp1, Masp2,
Mast2, Mast4, Mastl, Mat1a, Mat2b, Matn3, Max, Mb21d2, Mbd2, Mbd3, Mbd4, Mbd5, Mbd6, Mbl1, Mbl2, Mblac1, Mblac2, Mbnl1, Mbnl3, Mboat1, Mboat7, Mbp, Mbtd1, Mbtps1, Mc5r,
Mccc1, Mccc2, Mcee, Mcf2l, Mcfd2, Mcl1, Mcm10, Mcm3ap, Mcm7, Mcm9, Mcmbp, Mcoln1, Mcoln2, Mcph1, Mcrip1, Mcrip2, Mctp2, Mcts1, Mcts2, Mcu, Mcur1, Mdfic, Mdh1, Mdh1b, Mdh2,
Mdm2, Mdm4, Mdp1, Me1, Me2, Mea1, Meaf6, Meak7, Mecp2, Med1, Med10, Med11, Med13, Med13l, Med16, Med17, Med18, Med19, Med20, Med22, Med24, Med26, Med27, Med28, Med29,
Med31, Med4, Med6, Med7, Med8, Med9, Mef2a, Mef2d, Megf11, Megf8, Megf9, Meig1, Meiob, Meis1, Melk, Meltf, Mep1a, Mep1b, Mepce, Mertk, Mesd, Mesp2, Met, Metap1, Metap2,
Methig1, Metrnl, Mettl1, Mettl14, Mettl15, Mettl17, Mettl18, Mettl2, Mettl21a, Mettl22, Mettl23, Mettl25, Mettl25b, Mettl26, Mettl27, Mettl28, Mettl4, Mettl5, Mettl6, Mettl8, Mex3b, Mex3d, Mfap1a, Mfap1b, Mfap3,
Mfap3l, Mff, Mfge8, Mfhas1, Mfn1, Mfn2, Mfsd1, Mfsd11, Mfsd6, Mfsd6l, Mfsd8, Mga, Mgam, Mgat1, Mgat3, Mgat4a, Mgat4b, Mgat4c, Mgat5, Mgat5b, Mgme1, Mgrn1, Mgst1, Mgst2, Mgst3,
Mia2, Mia3, Mib1, Mib2, Mical2, Micall2, Micos10, Micos13, Micu1, Micu3, Mid1, Mid1ip1, Mideas, Midn, Mief1, Mien1, Mier1, Mier2, Mier3, Mif, Mif4gd, Miga2, Miip, Mims1, Mims2,
Mindy1, Mindy2, Mindy3, Mindy4, Mink1, Mios, Miox, Mipep, Mis12, Mis18a, Mis18bp1, Misfa, Misp, Misp3, Mitd1, Mix23, Mkks, Mkln1, Mknk1, Mknk2, Mkrn1, Mkrn2os, Mks1, Mlf1, Mlf2,
Mlh1, Mlkl, Mllt1, Mllt10, Mllt11, Mllt3, Mllt6, Mlph, Mlx, Mlxip, Mlxipl, Mlycd, Mmaa, Mmab, Mmadhc, Mme, Mmgt2, Mmp11, Mmp14, Mmp19, Mmp21, Mmp24, Mmp8, Mmut, Mn1,
Mnat1, Mnd1, Mnmip1, Mnt, Moap1, Mob1b, Mob2, Mob3a, Mob3b, Mob3c, Mob4, Mocos, Mocs1, Mocs2, Mocs3, Mogat1, Mogat2, Mogs, Mon1a, Mon2, Morc2a, Morc3, Morf4l2, Morn1, Morn2,
Morn5, Mospd2, Mospd3, Mov10, Mpc1, Mpc2, Mpdu1, Mphosph10, Mphosph6, Mphosph8, Mphosph9, Mpi, Mplkip, Mplkipl1, Mpnd, Mpp2, Mpp4, Mppe1, Mpped2, Mprip, Mpst, Mpv17, Mpv17l, Mpv17l2, Mpz,
Mpzl1, Mpzl2, Mpzl3, Mrap, Mras, Mrfap1, Mrgbp, Mrgpre, Mrln, Mrm1, Mrm2, Mrnip, Mro, Mroh1, Mroh2a, Mroh7, Mrpl1, Mrpl10, Mrpl11, Mrpl12, Mrpl13, Mrpl14, Mrpl15, Mrpl16, Mrpl17,
Mrpl2, Mrpl20, Mrpl21, Mrpl23, Mrpl24, Mrpl3, Mrpl30, Mrpl32, Mrpl33, Mrpl34, Mrpl35, Mrpl37, Mrpl38, Mrpl39, Mrpl4, Mrpl40, Mrpl41, Mrpl42, Mrpl43, Mrpl44, Mrpl45, Mrpl46, Mrpl47, Mrpl48, Mrpl49,
Mrpl50, Mrpl51, Mrpl53, Mrpl54, Mrpl55, Mrps10, Mrps11, Mrps12, Mrps15, Mrps16, Mrps17, Mrps18a, Mrps18b, Mrps18c, Mrps2, Mrps21, Mrps22, Mrps24, Mrps26, Mrps27, Mrps30, Mrps31, Mrps33, Mrps35, Mrps5,
Mrps6, Mrps7, Mrps9, Mrrf, Mrs2, Mrtfb, Mrto4, Ms4a10, Ms4a18, Ms4a6b, Ms4a8a, Msantd2, Msh2, Msh3, Msh4, Msh5, Msl1, Msl2, Msl3, Msmo1, Msrb2, Msrb3, Mst1r, Mt-Cyb, Mt1,
Mta2, Mtap, Mtarc1, Mtarc2, Mtbp, Mtch1, Mtch2, Mtco1, Mtco2, Mtcp1, Mtdh, Mterf3, Mterf4, Mtf1, Mtf2, Mtfmt, Mtfr1, Mtg1, Mtg2, Mthfd1l, Mthfd2, Mthfr, Mthfs, Mthfsd, Mthfsl,
Mtif2, Mtif3, Mtln, Mtmr1, Mtmr10, Mtmr11, Mtmr12, Mtmr14, Mtmr4, Mtmr6, Mtmr7, Mtmr9, Mtnd1, Mtnd2, Mtnd3, Mtnd4, Mtnd4l, Mtnd5, Mtnd6, Mtnr1a, Mtor, Mtpap, Mtpn, Mtr, Mtres1,
Mtrex, Mtrf1l, Mtrr, Mtss1, Mttp, Mturn, Mtus1, Mtx1, Mtx2, Muc13, Mug1, Mul1, Mup10, Mup11, Mup14, Mup18, Mup2, Mup20, Mup21, Mup3, Mup6, Mup7, Mus81, Mutyh, Mvb12b,
Mvd, Mvk, Mvp, Mx1, Mx2, Mxd1, Mxi1, Mxra7, Myb, Mybbp1a, Mybphl, Myc, Mycbp, Mycbp2, Mycbpap, Mycl, Myd88, Myh10, Myh14, Myh9, Myl12a, Myl12b, Myl4, Myl6b, Mylk,
Mynn, Myo10, Myo15b, Myo18a, Myo18b, Myo1a, Myo1b, Myo1c, Myo1d, Myo1e, Myo5b, Myo7a, Myo7b, Myo9a, Myo9b, Myorg, Myoz2, Myrf, Myrfl, Mysm1, Myzap, Mzt2, N4bp2, N4bp2l1, N4bp2l2,
N4bp3, Naa12, Naa15, Naa20, Naa30, Naa40, Naa50, Naa60, Naaa, Nab1, Nab2, Nabp1, Nabp2, Naca, Nacc1, Nacc2, Nadk, Nadk2, Nadsyn1, Nae1, Naf1, Naga, Nagk, Naglu, Nags,
Naif1, Naip2, Naip5, Naip6, Nampt, Nap1l1, Nap1l4, Napa, Napb, Napepld, Napg, Naprt, Narf, Nars1, Nars2, Nat10, Nat2, Nat8, Nat8f1, Nat8f2, Nat8f3, Nat8f4, Nat8f5, Nat8l, Nat9,
Natd1, Nav1, Naxd, Nbas, Nbeal1, Nbeal2, Nbn, Nbr1, Ncald, Ncapd2, Ncapg, Ncapg2, Ncaph, Ncaph2, Ncbp1, Ncbp2, Ncbp2as2, Ncbp3, Ncdn, Nceh1, Ncf4, Nck1, Nck2, Nckap1, Nckap5,
Nckap5l, Nckipsd, Ncln, Ncoa1, Ncoa2, Ncoa4, Ncoa5, Ncoa7, Ncstn, Ndc1, Ndc80, Nde1, Ndel1, Ndfip1, Ndfip2, Ndor1, Ndrg1, Ndrg2, Ndrg3, Ndufa1, Ndufa10, Ndufa11, Ndufa12, Ndufa2, Ndufa5,
Ndufa6, Ndufa7, Ndufa8, Ndufa9, Ndufab1, Ndufaf1, Ndufaf2, Ndufaf3, Ndufaf4, Ndufaf5, Ndufaf6, Ndufaf7, Ndufaf8, Ndufb10, Ndufb2, Ndufb3, Ndufb4, Ndufb5, Ndufb6, Ndufb7, Ndufb8, Ndufc2, Ndufs1, Ndufs2, Ndufs4,
Ndufs5, Ndufs6, Ndufs7, Ndufs8, Ndufv1, Ndufv2, Nebl, Necab1, Necab2, Necap1, Necap2, Nectin1, Nectin2, Nedd1, Nedd4l, Nedd8, Nedd9, Neil1, Neil2, Neil3, Nek1, Nek11, Nek2, Nek3, Nek4,
Nek6, Nek7, Nek8, Nek9, Nelfa, Nelfb, Nelfcd, Nelfe, Nell2, Nemf, Nemp1, Net1, Neu1, Neu2, Neu3, Neurl1b, Neurl2, Neurl3, Neurl4, Nf1, Nf2, Nfat5, Nfatc2, Nfe2l1, Nfe2l2,
Nfe2l3, Nfia, Nfib, Nfic, Nfil3, Nfkb1, Nfkb2, Nfkbia, Nfkbib, Nfkbie, Nfkbiz, Nfs1, Nfu1, Nfx1, Nfxl1, Nfyb, Nfyc, Ngdn, Ngef, Ngly1, Nhej1, Nherf1, Nherf2, Nherf4, Nhlrc2,
Nhlrc3, Nhsl1, Niban2, Nicn1, Nid2, Nif3l1, Ninj1, Ninj2, Nip7, Nipa2, Nipal2, Nipal3, Nipsnap1, Nipsnap2, Nipsnap3b, Nisch, Nit1, Nkain1, Nkap, Nkapd1, Nkapl, Nkiras2, Nlk, Nlrc4, Nlrp10,
Nlrp12, Nlrp1b, Nlrp6, Nlrx1, Nmbr, Nmd3, Nme1, Nme2, Nme4, Nme6, Nme7, Nme9, Nmi, Nmnat1, Nmnat3, Nmral1, Nmrk1, Nmt1, Nmt2, Nnmt, Nnt, Noa1, Noazfp, Nob1, Noc2l,
Noc3l, Noc4l, Noct, Nod1, Nol11, Nol4l, Nol6, Nol7, Nol8, Nol9, Nolc1, Nomo1, Nono, Nop10, Nop14, Nop16, Nop2, Nop53, Nop56, Nop58, Nop9, Nopchap1, Nos1ap, Nosip, Nostrin,
Notch1, Notum, Nox4, Noxa1, Noxo1, Npas2, Npat, Npb, Npc1, Npc1l1, Npc2, Npdc1, Npepl1, Npepps, Nphp3, Nploc4, Npm1, Npnt, Npr1, Nprl2, Nptn, Npy4r, Npy5r, Nqo1, Nqo2,
Nr0b2, Nr1d1, Nr1d2, Nr1h3, Nr1h4, Nr1i2, Nr1i3, Nr2c1, Nr2c2, Nr2c2ap, Nr2f2, Nr2f6, Nr3c2, Nr4a2, Nr5a2, Nr6a1, Nradd, Nrap, Nrarp, Nras, Nrbf2, Nrdc, Nrde2, Nrep, Nrf1,
Nrg4, Nrip1, Nrros, Nrtn, Nrxn2, Nsd3, Nsdhl, Nsfl1c, Nsl1, Nsmaf, Nsmce2, Nsmce4a, Nsmf, Nsrp1, Nsun2, Nsun5, Nsun6, Nsun7, Nt5c, Nt5c1a, Nt5c2, Nt5c3, Nt5dc3, Nt5e, Nt5m,
Ntan1, Ntaq1, Nthl1, Ntmt1, Ntn3, Ntng1, Ntrk1, Ntrk2, Nuak1, Nuak2, Nubp1, Nubp2, Nucleolin, Nudc, Nudcd2, Nudt1, Nudt12, Nudt13, Nudt14, Nudt17, Nudt18, Nudt19, Nudt21, Nudt22, Nudt3,
Nudt5, Nudt6, Nudt7, Nudt8, Nudt9, Nuf2, Nufip1, Nufip2, Numb, Numbl, Nup107, Nup133, Nup153, Nup188, Nup205, Nup214, Nup35, Nup37, Nup42, Nup43, Nup50, Nup54, Nup58, Nup93, Nupr1,
Nus1, Nutf2, Nvl, Nxf1, Nxpe2, Nxph4, Nxt2, Nyap1, Oacyl, Oaf, Oas3, Oasl1, Oat, Oaz1, Oaz2, Obi1, Obsl1, Oca2, Ocel1, Ociad1, Ociad2, Ocln, Odad1, Odad3, Odad4,
Odc1, Odf2, Ofd1, Oga, Ogdh, Ogfod1, Ogfod2, Ogfod3, Ogfr, Ogfrl1, Ogg1, Ogt, Ola1, Olfm3, Olig1, Oma1, Omd, Omp, Onecut1, Onecut2, Opa1, Opa3, Oplah, Opn1sw, Optc,
Optn, Or4f14, Or51f5, Or52ac1, Or52h9, Or5au1, Or9m1b, Orai1, Orc2, Orc3, Orc4, Orc5, Orm1, Orm2, Ormdl1, Ormdl3, Osbp, Osbp2, Osbpl10, Osbpl11, Osbpl1a, Osbpl3, Osbpl5, Osbpl6, Osbpl7,
Osbpl8, Osbpl9, Oscp1, Oser1, Osgin1, Osgin2, Osr1, Osr2, Ost4, Ostc, Ostf1, Otc, Otub1, Otud3, Otud4, Otud6b, Otud7b, Otulin, Ovca2, Ovgp1, Ovol1, Ovol2, Oxa1l, Oxld1, Oxnad1,
Oxr1, Oxsm, Oxsr1, P2rx4, P2rx5, P2ry1, P2ry2, P3h2, P3h4, P4ha1, P4ha2, P4hb, Pa2g4, Pabir1, Pabpc1, Pabpc1l, Pabpc4, Pabpn1, Pacrg, Pacrgl, Pacs1, Pacsin2, Pacsin3, Paf1, Pafah1b1,
Pafah1b3, Pafah2, Pag1, Pagr1a, Pagr1b, Pah, Paics, Paip1, Paip2, Pak1ip1, Pak4, Pakap, Palb2, Palld, Palm, Pals1, Pals2, Pam, Pam16, Pan2, Pan3, Pank1, Pank2, Pank4, Paox,
Papln, Papola, Pappa2, Papss1, Papss2, Paqr3, Paqr4, Paqr7, Paqr9, Pard3, Pard3b, Pard6b, Park7, Parl, Parm1, Parn, Parp11, Parp12, Parp16, Parp2, Parp3, Parp4, Parp6, Parp9, Parpbp,
Pars2, Parva, Pask, Patj, Patl2, Patz1, Pawr, Pax6, Pax8, Paxbp1, Paxx, Pbk, Pbld1, Pbld2, Pbrm1, Pbx1, Pbx2, Pbx3, Pbx4, Pcbd1, Pcbp1, Pcbp2, Pcbp4, Pcca, Pcdh1,
Pcdh18, Pcdhac2, Pcdhga12, Pced1a, Pcf11, Pcgf1, Pcgf3, Pcgf5, Pcgf6, Pcid2, Pcif1, Pck1, Pck2, Pcmt1, Pcmtd1, Pcmtd2, Pcna, Pcnp, Pcnx1, Pcnx3, Pcnx4, Pcolce, Pcsk4, Pcsk5, Pcsk6,
Pcsk7, Pcsk9, Pctp, Pcx, Pcyox1, Pcyox1l, Pcyt1a, Pcyt2, Pdap1, Pdcd10, Pdcd11, Pdcd2, Pdcd4, Pdcd5, Pdcd6, Pdcd7, Pdcl3, Pde11a, Pde1a, Pde3b, Pde4a, Pde4c, Pde4d, Pde4dip, Pde5a,
Pde6d, Pde7a, Pde7b, Pde8a, Pde9a, Pdgfa, Pdgfc, Pdgfrl, Pdha1, Pdhb, Pdia3, Pdia5, Pdia6, Pdik1l, Pdk1, Pdk2, Pdk4, Pdlim1, Pdlim2, Pdlim5, Pdlim7, Pdp1, Pdp2, Pdpr, Pdrg1,
Pds5a, Pds5b, Pdss1, Pdss2, Pdxdc1, Pdxk, Pdxp, Pdzd7, Pdzk1, Pdzk1ip1, Pdzrn3, Peak1, Pebp1, Pecr, Peds1, Pef1, Peli1, Pelo, Pemt, Pepd, Pepf, Per1, Per2, Per3, Perp,
Pet100, Pet117, Pex1, Pex10, Pex11a, Pex11b, Pex11g, Pex12, Pex13, Pex14, Pex16, Pex26, Pex3, Pex5, Pex6, Pex7, Pfas, Pfdn2, Pfdn4, Pfdn5, Pfkfb2, Pfkfb3, Pfkfb4, Pfkp, Pfn1,
Pfn2, Pfn4, Pgam1, Pgap1, Pgap3, Pgap4, Pgbd1, Pgbd5, Pgd, Pgghg, Pggt1b, Pgk1, Pgls, Pglyrp2, Pgm1, Pgm2, Pgm2l1, Pgm3, Pgpep1, Pgpep1l, Pgrmc1, Pgs1, Phactr2, Phactr4, Phax,
Phb2, Phc2, Phc3, Pheta1, Pheta2, Phf1, Phf10, Phf12, Phf13, Phf14, Phf19, Phf20, Phf21b, Phf23, Phf3, Phf5a, Phf7, Phf8, Phgdh, Phgr1, Phip, Phka1, Phkb, Phkg1, Phldb1,
Phldb2, Phldb3, Phlpp1, Phlpp2, Phospho1, Phospho2, Phpt1, Phrf1, Phtf1, Phtf2, Phxr2, Phyh, Phyhd1, Phykpl, Pi4k2a, Pi4ka, Pi4kb, Pias3, Pias4, Picalm, Pick1, Pidd1, Pierce2, Piezo1, Pigb,
Pigc, Pigg, Pigk, Pigl, Pigm, Pigo, Pigp, Pigr, Pigs, Pigu, Pigv, Pigw, Pigx, Pigyl, Pigz, Pih1d1, Pih1d2, Pik3ap1, Pik3c2a, Pik3c2g, Pik3ca, Pik3cd, Pik3ip1, Pik3r1, Pik3r2,
Pik3r3, Pikfyve, Pim3, Pin1, Pin1rt1, Pin4, Pink1, Pinlyp, Pinx1, Pip4k2c, Pip4p1, Pip4p2, Pip5k1a, Pip5k1b, Pip5k1c, Pipox, Pir, Pisd, Pithd1, Pitpna, Pitpnb, Pitpnm1, Pitpnm2, Pitpnm3, Pitrm1,
Pitx3, Pja2, Pkd1, Pkd2, Pkd2l2, Pkdcc, Pkhd1, Pkig, Pklr, Pkm, Pkmyt1, Pkn2, Pkn3, Pknox1, Pkp2, Pkp3, Pkp4, Pla1a, Pla2g10, Pla2g12b, Pla2g15, Pla2g2c, Pla2g2e, Pla2g4f, Pla2g5,
Pla2g6, Plaa, Plac8, Plag1, Plagl2, Plbd1, Plcb3, Plce1, Plcg1, Plch1, Plcxd1, Plcxd2, Pld1, Pld2, Pld3, Plec, Plek2, Plekha1, Plekha3, Plekha4, Plekha6, Plekha7, Plekha8, Plekhb2, Plekhf1,
Plekhf2, Plekhg1, Plekhg2, Plekhg3, Plekhg5, Plekhg6, Plekhh2, Plekhh3, Plekhm1, Plekhm2, Plekho1, Plekhs1, Plg, Plgrkt, Plin2, Plin3, Plin5, Plk2, Plk3, Plk4, Plk5, Plod1, Plod3, Plp2, Plpp1,
Plpp2, Plpp3, Plpp5, Plpp6, Plppr2, Plrg1, Pls1, Pls3, Plscr1, Plscr1l1, Plscr2, Plscr3, Plscr4, Plxna3, Plxnb1, Plxnd1, Pm20d1, Pm20d2, Pmaip1, Pmel, Pmf1, Pmm1, Pmm2, Pmp22, Pmpcb,
Pms1, Pmvk, Pnisr, Pnkd, Pnkp, Pnliprp1, Pnliprp2, Pnn, Pnp, Pnpla2, Pnpla3, Pnpla7, Pnpla8, Pnpo, Pnrc1, Pnrc2, Poc1a, Poc5, Podn, Pofut1, Pofut2, Poglut1, Pogz, Pold1, Pold2,
Pold3, Pole, Pole3, Pole4, Polg, Polg2, Polh, Poli, Polk, Poll, Polm, Poln, Polq, Polr1a, Polr1b, Polr1d, Polr1f, Polr1h, Polr1has, Polr2a, Polr2b, Polr2c, Polr2e, Polr2h, Polr2i,
Polr2j, Polr2l, Polr2m, Polr3a, Polr3b, Polr3c, Polr3f, Polr3g, Polr3k, Pom121, Pomgnt2, Pomt1, Pomt2, Pon2, Pop1, Pop4, Pop5, Pop7, Por, Pot1a, Pot1b, Pou2f1, Pou6f1, Pou6f2, Ppa1,
Ppa2, Ppan, Ppara, Ppard, Ppargc1a, Ppat, Ppcs, Ppdpf, Ppfia1, Ppfia3, Ppfibp1, Ppfibp2, Pphln1, Ppia, Ppib, Ppie, Ppif, Ppig, Ppil1, Ppil2, Ppil3, Ppil4, Ppip5k2, Ppl, Ppm1a,
Ppm1b, Ppm1d, Ppm1f, Ppm1h, Ppm1l, Ppme1, Ppox, Ppp1cb, Ppp1cc, Ppp1r10, Ppp1r11, Ppp1r12a, Ppp1r12b, Ppp1r12c, Ppp1r13b, Ppp1r13l, Ppp1r14a, Ppp1r14b, Ppp1r14d, Ppp1r15a, Ppp1r15b, Ppp1r16a, Ppp1r18, Ppp1r1b, Ppp1r2,
Ppp1r21, Ppp1r35, Ppp1r37, Ppp1r3b, Ppp1r3c, Ppp1r3e, Ppp1r7, Ppp1r8, Ppp1r9a, Ppp2ca, Ppp2cb, Ppp2r1a, Ppp2r1b, Ppp2r2d, Ppp2r3d, Ppp2r5a, Ppp2r5b, Ppp2r5c, Ppp2r5d, Ppp2r5e, Ppp3ca, Ppp4r1, Ppp4r2, Ppp4r3a, Ppp4r3b,
Ppp4r4, Ppp5c, Ppp6c, Ppp6r1, Ppp6r3, Pprc1, Ppt1, Ppt2, Pptc7, Pqbp1, Pradc1, Prag1, Prap1, Prc1, Prcc, Prcp, Prdm10, Prdm11, Prdm15, Prdm2, Prdm4, Prdm9, Prdx1, Prdx2, Prdx5,
Prdx6, Preb, Prelid2, Prelid3b, Prelp, Prep, Prepl, Prex1, Prg4, Prickle1, Prickle3, Prickle4, Prim2, Primpol, Prkaa2, Prkab1, Prkab2, Prkaca, Prkag1, Prkag2, Prkar1b, Prkar2a, Prkca, Prkcd, Prkce,
Prkcsh, Prkcz, Prkd3, Prkg1, Prkg2, Prkrip1, Prl6a1, Prlr, Prmt2, Prmt3, Prmt5, Prmt6, Prmt7, Prmt9, Prn, Prnp, Prob1, Proc, Prodh, Prodh2, Prok1, Prom1, Prorp, Prorsd1, Pros1,
Proser1, Proser2, Proz, Prpf18, Prpf19, Prpf3, Prpf38b, Prpf4, Prpf40a, Prpf40b, Prpf6, Prps1, Prpsap1, Prpsap2, Prr12, Prr13, Prr14, Prr14l, Prr15l, Prr3, Prr5, Prr5l, Prrc1, Prrc2a, Prrc2b,
Prrg1, Prrg2, Prrx1, Prrx2, Prss16, Prss27, Prss30, Prss36, Prune1, Prxl2a, Prxl2b, Psat1, Psd3, Psd4, Psen1, Psen2, Psenen, Psip1, Pskh1, Psma1, Psma2, Psma3, Psma4, Psma5, Psmb1,
Psmb2, Psmb3, Psmb4, Psmb6, Psmc1, Psmc3, Psmc3ip, Psmc4, Psmc6, Psmd1, Psmd11, Psmd13, Psmd14, Psmd2, Psmd3, Psmd4, Psmd5, Psmd6, Psmd8, Psmd9, Psme1, Psme2, Psme3, Psme3ip1, Psme4,
Psmf1, Psmg1, Psmg2, Psmg3, Pspc1, Psph, Psrc1, Pstk, Pstpip2, Ptbp1, Ptbp3, Ptcd1, Ptcd3, Ptch1, Ptch2, Ptdss1, Ptdss2, Pten, Ptges, Ptges2, Ptges3l, Ptgfr, Ptgfrn, Ptgr2, Ptgr3,
Pthlh, Ptk2, Ptk2b, Ptk6, Ptms, Ptov1, Ptp4a1, Ptp4a2, Ptpa, Ptpn12, Ptpn18, Ptpn2, Ptpn21, Ptpn23, Ptpn3, Ptpn4, Ptpn6, Ptprd, Ptpre, Ptprf, Ptprg, Ptprh, Ptprj, Ptprk, Ptprm,
Ptrh1, Ptrh2, Pts, Pttg1, Pttg1ip, Pum1, Pum2, Pum3, Purb, Purg, Pus1, Pus10, Pus7l, Pusl1, Pwp1, Pwp2, Pwwp2a, Pwwp2b, Pwwp3a, Pxdc1, Pxk, Pxmp2, Pxn, Pxylp1, Pygb,
Pygl, Pygo2, Pym1, Pyroxd1, Pyroxd2, Pzp2, Qars1, Qdpr, Qng1, Qprt, Qrich1, Qrsl1, Qser1, Qsox1, Qtman, Qtrt1, Qtrt2, R3hcc1l, R3hdm1, R3hdm2, Rab11a, Rab11b, Rab11fip1, Rab11fip3, Rab11fip4
